Organism: Homo sapiens
Source: Harmonizome dataset PFOCR Pathway Figure Associations 2024
Set type: pathway
Association: protein-pathway associations extracted from figures in published literature
Measurement: association by literature curation

Genes (21):
- MMP2 (matrix metallopeptidase 2)
- GCK (glucokinase)
- ITGB1 (integrin subunit beta 1)
- PRKCA (protein kinase C alpha)
- CHUK (component of inhibitor of nuclear factor kappa B kinase complex)
- MCL1 (MCL1 apoptosis regulator, BCL2 family member)
- SLC2A1 (solute carrier family 2 member 1)
- PDGFRB (platelet derived growth factor receptor beta)
- PRKCZ (protein kinase C zeta)
- PIK3R1 (phosphoinositide-3-kinase regulatory subunit 1)
- SERPINE1 (serpin family E member 1)
- NOS2 (nitric oxide synthase 2)
- TLR4 (toll like receptor 4)
- HSP90AA1 (heat shock protein 90 alpha family class A member 1)
- MAPK9 (mitogen-activated protein kinase 9)
- NFKB1 (nuclear factor kappa B subunit 1)
- HIF1A (hypoxia inducible factor 1 subunit alpha)
- CDK2 (cyclin dependent kinase 2)
- GSK3B (glycogen synthase kinase 3 beta)
- STAT1 (signal transducer and activator of transcription 1)
- CCNE1 (cyclin E1)

Set: PMC10180667__F4
“Components-targets-pathways” network (Pathway Figure Optical Character Recognition, )
Study: PMC10180667
Link: https://pfocr.wikipathways.org/figures/PMC10180667__F4.html
